SCAR complex
Sus scrofa, Gene Ontology annotations

A pentameric complex that includes orthologues of human PIR121, Nap1, Abi, SCAR, and HSPC300 and regulates actin polymerization and/or depolymerization through small GTPase mediated signal transduction.

Identifier: GO:0031209
Synonyms: WAVE complex; WAVE regulatory complex
Parent terms: is a protein-containing complex; part of cytoplasm
Aspect: cellular component
Evidence codes: IBA biological aspect of ancestor; IEA electronic annotation

Genes annotated directly (3):
- NCKAP1 (NCK associated protein 1): part of, IEA
- CYFIP1 (cytoplasmic FMR1 interacting protein 1): part of, IEA
- BRK1 (BRICK1 subunit of SCAR/WAVE actin nucleating complex): part of, IEA; IBA

Genes annotated directly: part of, IBA; IEA (4):
ABI1 LOC100621521 LOC110255205 WASF2

Genes annotated directly: part of, IBA (4):
ABI2, LOC110256054, WASF1, WASF3

Shown not to apply (1):
- CYFIP2 (cytoplasmic FMR1 interacting protein 2): part of, IBA
